Organism: Saccharomyces cerevisiae S288C
Source: Alliance of Genome Resources disease annotations
Evidence codes: IEA electronic annotation

Associated genes (1):
- STE6 (ATP-binding cassette a-factor transporter STE6): implicated via orthology, IEA based on ABCB11 (Hsa)

Disease: benign recurrent intrahepatic cholestasis 2
A benign recurrent intrahepatic cholestasis characterized by autosomal recessive inheritance that has material basis in mutation in the ABCB11 gene on chromosome 2q31.
Identifier: DOID:0070232
Synonyms: benign recurrent intrahepatic cholestasis 2 (BRIC2); benign recurrent intrahepatic cholestasis type 2; BRIC2; BRIC type 2
Parent terms: is a autosomal recessive disease; is a benign recurrent intrahepatic cholestasis
